Organism: Homo sapiens
Source: ChEA3 tissue library, all tissues
Content: genes co-expressed with the factor in samples of this tissue

Co-expressed genes (300):
CNTN2, RGMB, EBF1, EBF2, ELAVL4, RP11-304C12.4, EBF3, GNG3, ST18, RPS6P7, MSANTD3-TMEFF1, NHLH1, LAMTOR5P1, RP11-1109M24.7, THSD7A, GPM6A, TUBA1A, STMN2, MYT1, HNRNPA3P4, RPL7P31, HNRNPABP1, PHF21B, POU3F1, H3-3A,
MAP6, GAP43, MAP2, RUFY3, CTD-2014N11.1, INA, ST13P13, FJX1, TAGLN3, DLEC1, RP3-369A17.6, TUBB3, NCAM1, LHX1, MAP1B, TUBB2B, ZFHX4, MAB21L1, SCHIP1, ANKRD62, COL28A1, RP11-231P20.2, PTPRO, UQCRHL, OTP,
NREP, KLC1, C1QL4, ONECUT2, FAXC, ZC2HC1A, COL6A4P1, GABRB3, CRMP1, PFKFB4, ACTL6B, STMN1, UNCX, AUTS2, GDAP1L1, NRN1, SLIT1, KLHL1, NKAIN1, AMPH, PCDHGB6, CH17-164J11.1, GRM2, AC008522.1, COQ10B,
NR4A2, KIF5C, TMEM163, PCDHAC2, ST8SIA2, GREM2, HECW1, CADM1, INSM1, ATCAY, SRRM4, KIDINS220, MLLT11, KIF3A, CCNI, ST13P21, ELAVL2, GPC2, TENM4, DPYSL5, STMN4, FNDC5, RND3, CELF4, MAGED4B,
CFAP20DC, NBPF2P, FOXA2, KRT31, GSTA4, CNTNAP2, SCN3A, LRRN3, EN2, UBE2E3, UCHL1, POU3F4, DMRTA2, TOX3, KMT2E, DCX, GNAZ, CADPS, SLC17A6, RP11-574M7.2, CDKN1C, GTF2IP1, LHX9, SRGAP3, LHX5,
ATAT1, DRD2, FAM86B2, NKAIN4, KHDRBS2, BARHL1, TCEAL7, BICC1, ASIC1, DCC, DPYSL4, RUNX1T1, TMSB10, FZD3, KIAA0408, ZNF382, TIPE3, CDK7P1, ELAVL3, LIN28B, FNBP1L, XKR4, DACH2, ROBO3, SBK1,
HUS1B, OPHN1, TBC1D8B, PRDM12, SCRT1, NRXN1, AC005336.5, DRAXIN, TUBB2A, NSG1, NNAT, CLASP2, RCN2, SENP7, BRSK2, KIF21A, UBE2V2P2, EIF1B, KPNA5, BEX4, RP11-58E21.1, GLI1, BTBD9, TMEM200B, PTP4A2P1,
JPT1, FMN2, ATP6V1G2, STOX2, CACNA2D1, DACH1, TMEM200C, KCNIP4, MIDN, TRAPPC13P1, FOXP2, IGFBPL1, ZNF658B, SNAPC3, PAK5, LRRC49, HCN3, MYO16, AF186192.5, SNHG33, SOX4, CACNG5, BARHL2, MED15P9, NFASC,
SUB1P4, CDS2, BASP1, PGM2L1, ERICH3, NACAD, KLHL35, TRIM36, LARS2, AP000357.4, MYT1L, SAMD5, DDAH2, P2RX3, KCNE2, CSRNP3, ZNF423, SNN, DRC5, MOV10L1, TERF2IP, CELF3, TMSB15A, ZNF160, SYT4,
FSD1L, RUFY2, PCBP4, CLVS2, CCDC112, NR2F1, PTENP1, KLF7, TCAF1, RTN1, CROCCP3, RAB3C, ZNF660, CCDC184, SLITRK1, CAMK2N2, BEX1, NAP1L5, PRR27, SRP14, GPR173, PRICKLE3, PKIA, DNER, AL354828.2,
TPSG1, RP11-484L7.2, WDR17, FTH1P10, CXADR, MAST1, TCEAL5, AC007041.2, RSF1, PTPRG, NOVA1, NMNAT2, TUBB, ACYP1, SEPTIN3, PAFAH1B3, CTNNA2, NSD3, ARMCX3, SUMO2, ANKZF1, SPINK9, MARCKSL1, PXYLP1, TMEM169,
GNG4, RBP1, NGRN, ZNF618, AC105052.1, C14orf132, MAPK8, FAM227A, CCT6B, ZBTB8A, ST8SIA1, SYT11, TCP10L2, APC2, RP3-403A15.5, BEX3, CHRNA4, PCP4L1, BEX2, DISP3, IRGQ, FGF5, FAM106A, VANGL2, AKAP6

Transcription factor: NHLH2 (nescient helix-loop-helix 2)
